# establishment of mitochondrion localization, microtubule-mediated

Organism: Candida dubliniensis CD36
Source: Gene Ontology annotations
Aspect: biological process
Evidence codes: IEA electronic annotation

The directed movement of the mitochondrion to a specific location, by a process involving microtubules.

Genes annotated directly (1):
- DNM1 (dynamin-related GTPase): acts upstream of or within, IEA

Identifier: GO:0034643
Synonyms: establishment of mitochondrion localisation, microtubule-mediated; microtubule-mediated mitochondrion localization; mitochondrial localization, microtubule-mediated
Parent terms: is a microtubule-based movement; is a establishment of mitochondrion localization
